Organism: Macaca mulatta
Source: Gene Ontology annotations
Aspect: biological process
Evidence codes: IEA electronic annotation; ISS sequence or structural similarity

Genes annotated directly (3):
- CLEC7A (C-type lectin domain containing 7A): involved in, IEA; ISS
- SCIMP (SLP adaptor and CSK interacting membrane protein): involved in, IEA
- SYK (spleen associated tyrosine kinase): involved in, IEA

GO term: cellular response to molecule of fungal origin
Any process that results in a change in state or activity of a cell (in terms of movement, secretion, enzyme production, gene expression, etc.) as a result of a stimulus by molecules of fungal origin such as chito-octamer oligosaccharide.
Identifier: GO:0071226
Synonyms: cellular response to fungus associated molecule
Parent terms: is a response to molecule of fungal origin; is a cellular response to biotic stimulus
